Set: PMC8260230-elife-64819-supp4.xlsx-Early Late Vs Wymeersch 2019-DEGs Up In E8 5 NSB DEGs Down In E10 5 CNH
Species: Homo sapiens
Database: Enrichr library Rummagene signatures
Study: PMC8260230
Set type: gene sets mined from supplementary tables of open-access papers
Resource: https://rummagene.com/

Labelled up (75):
- L1TD1 (LINE1 type transposase domain containing 1)
- TNFRSF21 (TNF receptor superfamily member 21)
- PRSS8 (serine protease 8)
- NME3 (NME/NM23 nucleoside diphosphate kinase 3)
- CHCHD10 (coiled-coil-helix-coiled-coil-helix domain containing 10)
- NR6A1 (nuclear receptor subfamily 6 group A member 1)
- KRT8 (keratin 8)
- CCNE1 (cyclin E1)
- EEF1D (eukaryotic translation elongation factor 1 delta)
- POU5F1B (POU class 5 homeobox 1B)
- ATIC (5-aminoimidazole-4-carboxamide ribonucleotide formyltransferase/IMP cyclohydrolase)
- CDX1 (caudal type homeobox 1)
- MND1 (meiotic nuclear divisions 1)
- DSG2 (desmoglein 2)
- GPX2 (glutathione peroxidase 2)
- CLIC6 (CLIC family member 6)
- WFIKKN1 (WAP, follistatin/kazal, immunoglobulin, kunitz and netrin domain containing 1)
- GRSF1 (G-rich RNA sequence binding factor 1)
- CDH1 (cadherin 1)
- LLGL2 (LLGL scribble cell polarity complex component 2)
- STMN2 (stathmin 2)
- FBLIM1 (filamin binding LIM protein 1)
- ZSCAN10 (zinc finger and SCAN domain containing 10)
- PDZK1P1 (PDZ domain containing 1 pseudogene 1)
- KRT18 (keratin 18)
- CELSR3 (cadherin EGF LAG seven-pass G-type receptor 3)
- BEX4 (brain expressed X-linked 4)
- POLR1D (RNA polymerase I and III subunit D)
- SPINT1 (serine peptidase inhibitor, Kunitz type 1)
- PKP2 (plakophilin 2)
- DNAH11 (dynein axonemal heavy chain 11)
- HSPBAP1 (HSPB1 associated protein 1)
- FST (follistatin)
- CAD (carbamoyl-phosphate synthetase 2, aspartate transcarbamylase, and dihydroorotase)
- MEIS2 (Meis homeobox 2)
- FRAT2 (FRAT regulator of Wnt signaling pathway 2)
- SOX17 (SRY-box transcription factor 17)
- DHRS7 (dehydrogenase/reductase 7)
- POU5F1 (POU class 5 homeobox 1)
- GABRB3 (gamma-aminobutyric acid type A receptor subunit beta3)
- GLDC (glycine decarboxylase)
- IQGAP1 (IQ motif containing GTPase activating protein 1)
- SNURF (SNRPN upstream open reading frame)
- TMEM82 (transmembrane protein 82)
- GMFG (glia maturation factor gamma)
- NHERF1 (NHERF family PDZ scaffold protein 1)
- RPL31 (ribosomal protein L31)
- MDN1 (midasin AAA ATPase 1)
- PHLDA2 (pleckstrin homology like domain family A member 2)
- PLEKHA2 (pleckstrin homology domain containing A2)
- GPD2 (glycerol-3-phosphate dehydrogenase 2)
- ADSS1 (adenylosuccinate synthase 1)
- RRP12 (ribosomal RNA processing 12 homolog)
- FAH (fumarylacetoacetate hydrolase)
- APOE (apolipoprotein E)
- KRTCAP3 (keratinocyte associated protein 3)
- DPP4 (dipeptidyl peptidase 4)
- ANXA11 (annexin A11)
- F11R (F11 receptor)
- PRTG (protogenin)
- SLC13A4 (solute carrier family 13 member 4)
- NT5E (5'-nucleotidase ecto)
- MTHFD1 (methylenetetrahydrofolate dehydrogenase, cyclohydrolase and formyltetrahydrofolate synthetase 1)
- SULT4A1 (sulfotransferase family 4A member 1)
- PDZK1 (PDZ domain containing 1)
- RBPMS (RNA binding protein, mRNA processing factor)
- NECTIN2 (nectin cell adhesion molecule 2)
- FHL1 (four and a half LIM domains 1)
- ANKMY2 (ankyrin repeat and MYND domain containing 2)
- CCND2 (cyclin D2)
- KCNK1 (potassium two pore domain channel subfamily K member 1)
- TCFL5 (transcription factor like 5)
- GNA14 (G protein subunit alpha 14)
- PLCG2 (phospholipase C gamma 2)
- VKORC1 (vitamin K epoxide reductase complex subunit 1)
